congenital disorder of glycosylation type IIa
Homo sapiens, Rat Genome Database disease ontology annotations

A congenital disorder of glycosylation type II that has material basis in an autosomal recessive mutation of the MGAT2 gene on chromosome 14q21.3.

Identifier: DOID:0070253
Synonyms: Alkuraya syndrome; carbohydrate-deficient glycoprotein syndrome, type 2; carbohydrate-deficient glycoprotein syndrome, type II; CDG2A; CDG IIA; CDGIIA
Parent terms: is a congenital disorder of glycosylation type II; is a autosomal recessive disease; is a Metabolic Bone Diseases
Evidence codes: EXP inferred from experiment; IAGP association of genotype and phenotype; ISS sequence or structural similarity

Genes annotated directly (1):
- MGAT2 (alpha-1,6-mannosyl-glycoprotein 2-beta-N-acetylglucosaminyltransferase): EXP from CTD; IAGP from ClinVar; IAGP from OMIM; 5 more
